# Hepatic Porphyrias

Organism: Rattus norvegicus
Source: Rat Genome Database disease ontology annotations
Evidence codes: IEP expression pattern; ISO sequence orthology

A group of metabolic diseases due to deficiency of one of a number of LIVER enzymes in the biosynthetic pathway of HEME. They are characterized by the accumulation and increased excretion of PORPHYRINS or its precursors. Clinical features include neurological symptoms (PORPHYRIA, ACUTE INTERMITTENT), cutaneous lesions due to photosensitivity (PORPHYRIA CUTANEA TARDA), or both (HEREDITARY COPROPORPHYRIA). Hepatic porphyrias can be hereditary or acquired as a result of toxicity to the hepatic tissues.

Genes annotated directly (6):
- Hmbs (hydroxymethylbilane synthase): IEP PMID:6721832
- Cpox (coproporphyrinogen oxidase): IEP PMID:19482825; ISO PMID:2079105
- Ppox (protoporphyrinogen oxidase): ISO PMID:10486317; ISO PMID:8852667; ISO PMID:9254745; 1 more
- Urod (uroporphyrinogen decarboxylase): IEP PMID:6721832; ISO PMID:3271868
- Fech (ferrochelatase): IEP PMID:6721832
- Alad (aminolevulinate dehydratase): IEP PMID:6721832; ISO from CTD PMID:1905639

Further genes annotated to more specific terms (14):
Abcb6 Abcg2 Aco2 Alas2 Areg Btc Clpx Cyp1a1 Cyp1a2 Ereg G6pd Gstm1 Hfe Ndc1

Identifier: DOID:9005584
Synonyms: Hepatic Porphyria
Parent terms: is a porphyria; is a liver disease; is a Genetic Skin Diseases
Child terms with annotated genes: hereditary coproporphyria (3); erythropoietic protoporphyria (8); porphyria cutanea tarda (7); acute intermittent porphyria (5); variegate porphyria (3); hepatoerythropoietic porphyria (1); ALAD-Deficiency Porphyria (2)
